Set: TG(18:0/22:5(7Z,10Z,13Z,16Z,19Z)/22:1(13Z))
Species: Homo sapiens
Database: Harmonizome dataset HMDB Metabolites of Enzymes
Link: http://www.hmdb.ca/metabolites/HMDB45407
Set type: metabolite
Association: protein-metabolite associations by manual literature curation
Measurement: association by literature curation

Genes (34):
LIPA, MTTP, PNLIPRP2, DGAT1, MOGAT3, APOE, PNLIP, APOA1, APOB, CES1, LPL, PNPLA3, PLB1, CEL, SLC27A1, PNPLA4, PNLIPRP1, CPT2, P4HB, LIPF, MOGAT2, MOGAT1, DGAT2, APOA5, LIPC,
CPT1A, MGLL, CD36, APOA4, LIPG, LIPE, CETP, CPT1B, APOC3
